Organism: Xenopus tropicalis
Source: Alliance of Genome Resources disease annotations
Evidence codes: IEA electronic annotation

Associated genes (4):
- LOC116407927 (deoxynucleoside triphosphate triphosphohydrolase SAMHD1-like): implicated via orthology, IEA based on SAMHD1 (Hsa)
- LOC101730829 (deoxynucleoside triphosphate triphosphohydrolase SAMHD1-like): implicated via orthology, IEA based on SAMHD1 (Hsa)
- samhd1 (SAM domain and HD domain 1): implicated via orthology, IEA based on SAMHD1 (Hsa)
- trex2 (three prime repair exonuclease 2): implicated via orthology, IEA based on TREX1 (Hsa)

Disease: Chilblain lupus
A cutaneous form of systemic lupus erythermatosus that is characterized by painful nodular skin lesions precipitated by variation in temperatures, has material basis in autosomal dominant inheritance of mutation in the TREX1 gene.
Identifier: DOID:0060386
Synonyms: Chilblain lupus erythematosus
Parent terms: is a cutaneous lupus erythematosus
